Gene list: gria2
Organism: Homo sapiens
Source: Harmonizome dataset GeneRIF Biological Term Annotations
Set type: biological term
Association: gene-biological term associations from literature-supported statements describing functions of genes
Measurement: association by literature curation
glutamate receptor, ionotropic, AMPA 2. Glutamate receptors are the predominant excitatory neurotransmitter receptors in the mammalian brain and are activated in a variety of normal neurophysiologic processes. This gene product belongs to a family of glutamate receptors that are sensitive to alpha-amino-3-hydroxy-5-methyl-4-isoxazole propionate (AMPA), and function as ligand-activated cation channels. These channels are assembled from 4 related subunits, GRIA1-4. The subunit encoded by this gene (GRIA2) is subject to RNA editing (CAG->CGG; Q->R) within the second transmembrane domain, which is thought to render the channel impermeable to Ca(2+). Human and animal studies suggest that pre-mRNA editing is essential for brain function, and defective GRIA2 RNA editing at the Q/R site may be relevant to amyotrophic lateral sclerosis (ALS) etiology. Alternative splicing, resulting in transcript variants encoding different isoforms, (including the flip and flop isoforms that vary in their signal transduction properties), has been noted for this gene. [provided by RefSeq, Jul 2008] (NCBI Entrez Gene Database, 2891)

Genes (2):
- GRIA2 (glutamate ionotropic receptor AMPA type subunit 2)
- GRIA4 (glutamate ionotropic receptor AMPA type subunit 4)
